Medial geniculate complex
Mus musculus (genes given as human orthologs), Harmonizome dataset Allen Brain Atlas Adult Mouse Brain Tissue Gene Expression Profiles

Set type: tissue
Association: gene-tissue associations by differential expression of gene across tissues
Measurement: gene expression by in situ hybridization

High expression (493):
REEP2, IRF2, GIP, PGM5, IFIT2, GHDC, AMN, TNNT1, OR4K2, CTSF, AP3D1, NLRP4, GRXCR1, SFMBT2, MAP3K21, BCL7C, ARL1, TLE1, SERPINB2, PPP1R27, MRI1, PKDREJ, PSMD6, SIRAL2, FGFBP3,
PALM2AKAP2, BTC, OSMR, PNPLA1, PRKD2, EIF5A, UBALD2, OR4Q3, TDRD5, FBXL21P, PCDHA2, ATM, SHISA9, GJB3, TSPOAP1, ZP3, CEL, NUP37, RPL11, WDR38, KLC3, KLHL25, CHDH, RSRC1, TNFRSF25,
CPSF6, SURF6, TBC1D22A, HS2ST1, PJA2, PTPRE, SLCO1B3, GGT7, USP36, MTCH1, SAA2-SAA4, HAUS6, UGT1A1, REV1, DCAKD, MMGT1, ERCC6L2, KRT12, UNC13C, SRA1, NDUFS3, TELO2, ACTL9, TXK, SULT1B1,
IFT57, DPH1, ACOT1, TTC8, CD93, MINDY3, COPS7B, GPR3, LAT, GBP6, SLC25A41, ACSM5, ACOT4, NOXRED1, SLAMF6, SEPTIN10, DLST, BTBD9, FUCA1, IL18R1, PABPC5, YBEY, DAB2, PEX26, TPRG1,
GABRA5, GRB14, CTNND1, SLC35E4, THOC1, IL9R, NANS, CCNO, PHEX, BPIFB3, CKAP4, MRPS28, RRP9, PABPC1, SLC25A45, SLC22A25, GGPS1, PDXP, POU4F3, NPAS4, SKA1, SCAF11, KRT27, FBXL8, SPATA4,
NFKBIL1, BCL7A, DIO2, ADGRF5, BNIPL, TRMT44, BTBD6, PRDM6, IL5, NEK1, WFDC8, RASL10A, GATA3, PPP2R5D, GDAP2, IL20RB, CLVS2, TNMD, PDCD1LG2, TRIM33, SEPTIN5, ZNF804A, CTLA4, SEC24D, STAG3,
RGS16, EGR4, MAD2L1, SF3B5, NME4, PTPN3, NDUFS4, MEF2A, AGFG1, SLC44A5, HOXD4, RAP1GAP, UGT2A1, ZNF35, ZNF672, ADARB2, BARX1, PALLD, GPC4, HDAC1, USP51, CDNF, KRT8, CLK4, NOP2,
SLC71A2, NR1I3, ADAMTS15, AREL1, KCNC2, PRMT7, TAFA4, MRPS11, BRAT1, EDARADD, ITIH4, NCK1, FYCO1, VSIG8, SPON1, GPR12, INPP4B, SH3BP5, BAZ1B, TSPAN14, SLC39A6, ST14, ARL6IP5, TDO2, TOMM6,
DUSP12, MFAP5, SIPA1L3, IL10, NSF, GNRH1, PIAS2, MB21D2, ZFAT, TRPA1, EEF1AKMT2, CCDC169-SOHLH2, TCF7L2, TANC1, CDH9, GJC1, BLOC1S4, FCER1A, IL1R1, SLC15A1, CBX1, LYST, CRISPLD1, VPS72, BTBD7,
CCDC85A, CRYBB3, TSPO2, VANGL1, ADARB1, PRSS58, CLPX, CZIB, C21orf91, SPTLC2, LRRC7, OTOP3, VPS18, RHOB, PRKCD, RAB37, UHRF2, MSANTD4, ZMAT4, TBC1D14, LHFPL6, SLC13A3, CLIP2, NUP85, ZCCHC7,
HOXB4, TBCK, SLC23A2, IL1RAP, CCDC136, PKP2, MICAL2, RHBG, LILRA5, ADAMTS14, HAUS5, KNL1, TACC3, CYP2C9, CFAP70, PLEKHG1, WFDC1, RAPGEF3, ZBTB6, ATF6, TTC19, SPATS1, DNAJC28, RNF19A, LEMD2,
AFAP1, CSTF1, PTGER3, SEMA5A, MYCL, SYT9, GNG5, HDAC10, PRDM5, SENP2, EHD1, ETV2, RNF112, LIN37, FERMT1, IRAG1, FAM110C, TRIM9, TLX3, NTNG1, RRAS2, ERGIC1, GPHA2, MSL1, SH3D19,
PROZ, TMEM82, SCN8A, TUSC1, SH3TC2, NSMF, MYSM1, IRF6, PTGIS, PCP4, GNAT1, ZFAND2B, BLM, CASZ1, CYP7B1, MFAP3, CCDC121, BHLHA9, ZNF292, ADGRB3, WRAP73, CACNA1C, FKBP5, POLR3GL, ARSB,
C9orf43, PKIA, SLC29A1, RPL18A, PLCZ1, SEPTIN12, MMP2, MRPS9, RPGRIP1, MAP3K12, DNAJC5B, SLC25A51, STK38, EML3, TMEM61, OR11A1, NYX, MTCL3, RAB38, SUPT5H, SYCE2, PDP1, CRLF1, NIM1K, ST7,
AK4, GABRD, PPM1M, LZTR1, PPARD, CRY1, TRIM26, CYSLTR2, SRGAP1, CACNA1G, FMO4, NSMCE4A, NEDD9, CXCL6, NOL4L, SELENBP1, LHX4, RGS8, KCNG3, GTF2F1, ABHD12B, BOK, HEPHL1, UBE2I, LY6G5B,
CNOT3, SIN3A, DGKA, RGS7, NT5C3B, TAB2, SACK1F, ANKS1B, THRAP3, BANP, MED12, CDON, GRINA, DENND6A, SAMD5, ADAMTS19, OR2T8, TOB2, THPO, TMEM131, ZPLD1, DSP, ADAM11, TRMT10B, GPC1,
KHDC4, PLCB4, RASGRP4, GJB2, AP5M1, LAMA1, ARPC5L, CAPG, CRISP1, BLTP2, SH3GL1, HENMT1, RPGR, SASH1, AMER3, ST6GALNAC3, RGR, MMD2, ATP5F1D, SORCS2, TMEM52, CARMIL1, NT5E, GALR3, GABRA4,
GALNT17, COPS8, MEGF9, MUSTN1, ACTRT3, XYLT2, CAVIN4, OR6S1, F13B, ZBTB17, DDX4, ZDHHC12, ZNF750, ACSF3, SYTL3, ELL3, SLC24A3, TEDDM1, ATP5MC1, PTPN4, SLC6A13, DDX46, RGS14, MDM4, SERGEF,
KCNU1, SLC4A7, KCNJ9, LRRN2, LEF1, NBEA, PWWP2A, RNASE12, C1orf185, FUBP1, NUP35, THBS3, GPBP1, ANKRD40, RNF141, LRTM2, ARL5C, PLEC, ERO1B, NFYC, MTFR1L, RFC2, CHFR, ASPG, CREB5,
BMERB1, IL17A, WNT3A, DGKH, SAMD7, SLC22A6, GRM1, KDM7A, EFCC1, ADGRA1, MTA2, SPN, ALG8, SLC12A8, RAB28, KLHL30, RELL1, FAR2

Low expression (504):
SP8, THUMPD2, TMEM231, OR1D2, RUBCNL, DIO1, PILRB, ST6GALNAC4, CEACAM19, EMILIN3, ZNF879, BCLAF3, TAS2R40, ATG7, RNASEH1, CRYBG2, CHAF1B, LIPH, CTDP1, CIMAP1C, FTMT, BEAN1, GARIN2, WDPCP, UBL5,
FPGS, PIGF, TIGD3, GHRH, PPIH, NODAL, SYNC, KATNBL1, ZNF395, ERVFRD-1, ARTN, DIPK2A, LOC101929469, GREM1, HTATIP2, FCN1, DEPDC7, LARS2, DNAH6, GIMAP4, CORIN, C20orf96, TTK, AKR1D1, NPR3,
DAND5, NSUN6, TMEM255B, TTC9C, SPRR3, KLK5, MAGEA11, NPB, SLC67A2, GPR62, RHBDL3, RPS27A, THTPA, FCF1, RALB, ZFAND2A, ELF3, GRK4, MOB3A, ITGA2B, ADORA3, AVPR1A, BIRC5, HCK, CLN6,
CCDC191, BEX3, BMPR1B, P2RY14, MCM3AP, TSC22D1, ZNF799, ARL14, EDEM1, INO80C, DACH2, TYW3, PRPS2, NDUFB4, LSM10, GFI1, STK40, LEO1, TLX2, VRTN, STK11IP, LDLRAD4, SMIM8, XPNPEP2, PTGER1,
ANKFN1, CYB561D2, RPGRIP1L, CPNE3, TAL2, XIRP2, NKG7, MRPS6, NRG4, BBS5, SUSD3, RPP21, FEZF1, TRARG1, ALDH16A1, STAMBPL1, MINPP1, EPB41L5, ACP6, SMIM5, TCF15, CD3G, PINX1, SERPINA5, SLC61A1,
MIA, MLANA, ATP1A1, YES1, CDC42BPG, FHAD1, SPECC1L, BPI, ARL6, SLC17A2, CLEC5A, HOXB6, TMED3, C16orf54, CETN3, MMP7, NMB, ELMOD2, PRMT3, ERN1, GPR6, ZBTB41, NPFF, TAS2R16, USO1,
TICRR, CDKL4, CASC3, CFTR, TMEM185A, OR4N5, CDKN1A, RPS6KA6, ISG20, ASB4, NUDCD2, SRD5A3, TRPM5, HSD17B14, SMPDL3A, FANCM, YARS2, GUCY2D, ATP23, ITFG2, GOLGA5, LRIF1, ALOX5, L3HYPDH, EBNA1BP2,
TCP11L1, MYO10, DHX35, CCDC178, GC, MRPS23, CHSY3, CCNH, FANCD2, TTC24, CCDC83, GTSE1, KLF11, SLC24A5, SOX5, ITPKC, H1-3, PCDHB14, PTGR1, TBC1D23, LRRC43, C2orf81, AKR1B1, ADRA1A, ACACB,
EPOP, HS3ST2, BOLA1, LIMD1, MRPS2, WASF3, PIERCE1, CAPZA3, CCDC38, MAP3K19, PIK3C2A, RIDA, ZBTB40, CUL4B, EAF2, UTRN, MTO1, CAPSL, CIDEB, BSDC1, TRMT11, LSG1, SPMAP2L, LIN28B, STAG2,
ERICH6B, FAM78B, SLC7A13, PLK3, KBTBD12, SLC35F6, HILPDA, CCDC122, ZNF518A, ALPG, ZNF408, RASA2, CLEC4A, EMC6, TNPO1, DYDC2, CYP24A1, ME2, BMP10, HMGXB3, IRGC, LRRC27, E2F3, LRRC73, TSPAN15,
DNAAF11, USP50, SEL1L, PRAP1, SCN9A, FOLR1, CCDC18, BFSP1, RBPJ, GULP1, TBX3, MIEN1, B3GNT7, GYS1, UBQLN2, ZNF688, DHX38, MLF1, CDK15, UBE2N, CEBPG, UPB1, ALPK2, VAMP5, SNRPD3,
WDTC1, PMEPA1, ACTBL2, CLCC1, ETFDH, TAP1, SCGB3A2, SLC5A11, TMTC3, TEX264, SCP2D1, PSMB4, CNIH1, CSN2, GATAD1, ENSA, SUPT3H, DMBX1, TRMT9B, DNAJB7, GPR156, MIA2, ANKRD60, DNMT3A, TMEM207,
CD22, CRYBA2, AASS, BPIFB1, INTS2, TSTD2, OR10S1, GLB1L3, VDR, LETM2, DYNLT2B, DNAH14, EFHC2, ENY2, NME2, SGSM3, FANCD2OS, SLC7A5, ISG15, FUT4, PSMD1, S100A8, VAPA, VCPKMT, AGMO,
DEPTOR, RNF38, SH2D1B, H1-2, TEX22, GKAP1, COPS6, CAMKMT, P2RX2, PCNP, RB1CC1, CHEK2, VEPH1, HOXB1, ZBTB21, DENND3, PLET1, BIRC3, SLC25A31, MAPK12, SLC47A1, CD274, POU2AF3, TNFRSF10A, BCAS2,
DNAAF9, CDKAL1, HDAC3, RAB29, HSD3B2, SLC22A24, NAGK, ATP6AP1, TMEM132D, CD72, GPX1, EPB41L1, ZNF503, DPYSL2, ANKS3, FBXL18, F7, NDUFC2, SCAMP3, PPP1R3F, CUL4A, PLG, VAT1L, ZNF407, CPXM1,
IFT27, APOC2, DNAAF5, SNX13, TMEM260, ANKS6, TOP2B, XPC, RD3, CPNE1, CELA2A, C1orf115, SELP, ARID3A, PATL2, PPTC7, SMIM14, CYB5D1, DNAAF6, HSP90B1, CROCC, RPAP1, IGSF5, KLK14, SRBD1,
FOSL1, SOCS5, LSM3, GP1BA, ZNF628, METTL1, DND1, SLC5A1, SAXO4, PHOX2A, SRGAP3, CRTAM, NOP9, NAT10, DARS2, NME5, RGSL1, PSMF1, FSCN3, SLC30A10, ZNF595, CCDC54, RBIS, PROK2, LIN54,
FABP1, EEF1E1, OFD1, PAFAH1B3, OC90, PYY, KLKB1, PREX1, DRC3, KCTD8, MGAM, GPX2, DNAH5, DLX4, PCK1, GLOD5, MED18, TSN, ANXA9, PHB1, PTS, GPR75, MAGEB5, TRAPPC2, XKR9,
TTBK1, HACD1, GBA1, SAMD11, PJVK, HPCAL1, GEMIN5, SLC22A17, NCOA7, FBLN2, SERINC3, SLC49A4, COX6A1, ODAD2, ZC3H8, LNPK, MAB21L1, CPB1, TEX28, ZMPSTE24, ACADM, ATP6V1A, CHIA, HOXC13, HYKK,
PSKH1, ZNF559-ZNF177, MMP27, FMNL3, FANK1, KRT71, RHOQ, ATP7B, STAT2, INCENP, CCDC71L, RIOK1, SPTSSB, LAMTOR1, TASP1, EFHD2, DHRS9, MOSPD1, AGTRAP, PANX1, NOG, NOTCH4, AARSD1, SDF4, PRIMPOL,
VSIG1, SLC1A4, CHST10, TEX261
